# protoporphyrin ferrochelatase activity

Organism: Candida albicans SC5314
Source: Gene Ontology annotations
Aspect: molecular function
Evidence codes: IBA biological aspect of ancestor; ISS sequence or structural similarity

Catalysis of the reaction: heme B (protoheme) + H+ = Fe(2+) + protoporphyrin IX.

Genes annotated directly (1):
- HEM15 (ferrochelatase): enables, ISS PMID:15469520; IBA

Identifier: GO:0004325
Synonyms: ferro-protoporphyrin chelatase activity; protoheme ferro-lyase (protoporphyrin-forming); protoheme ferro-lyase activity; protoheme ferrolyase activity
Parent terms: is a lyase activity
